Organism: Homo sapiens
Source: miEAA, NPInter mature

microRNAs (5):
hsa-miR-330-3p, hsa-miR-199b-5p, hsa-miR-199a-5p, hsa-miR-892c-3p, hsa-miR-326

microRNA set: RP11-1099M24.8
